Gene set: PMC4002811 F2
Species: Homo sapiens
Database: Enrichr library PFOCR Pathways 2023
Study: PMC4002811
Set type: genes read from a pathway figure of a published paper
Resource: https://pfocr.wikipathways.org/

Genes (13):
TBK1 PELI3 TRAF6 PELI1 IRAK1 TLR4 IRF3 IRAK2 PELI2 MYD88 TRAF3 IRAK4 TLR3
